# hormone biosynthetic process

Organism: Caenorhabditis elegans
Source: Gene Ontology annotations
Aspect: biological process
Evidence codes: IBA biological aspect of ancestor

The chemical reactions and pathways resulting in the formation of any hormone, naturally occurring substances secreted by specialized cells that affects the metabolism or behavior of other cells possessing functional receptors for the hormone.

Genes annotated directly (3):
- srdf-2.1 (3-oxo-5alpha-steroid 4-dehydrogenase (NADP(+))): involved in, IBA
- srdf-2.2 (3-oxo-5alpha-steroid 4-dehydrogenase (NADP(+))): involved in, IBA
- ZK1251.3 (3-oxo-5alpha-steroid 4-dehydrogenase (NADP(+))): involved in, IBA

Further genes annotated to more specific terms (8):
acox-1.3 dhs-28 acox-1.5 acox-1.4 fdps-1 acox-1.1 daf-22 coq-1

Identifier: GO:0042446
Synonyms: hormone anabolism; hormone biosynthesis; hormone formation; hormone synthesis
Parent terms: is a biosynthetic process; is a hormone metabolic process
Child terms with annotated genes: pheromone biosynthetic process (8)
